Organism: Homo sapiens
Source: Harmonizome dataset NURSA Protein Complexes
Set type: protein complex
Association: protein-protein complex associations by identification of protein in complex recovered using IP-MS
Measurement: protein complex by immuno-precipitation followed by mass spectrometry

Genes (360):
CNOT1, PRPF40A, TENT2, POLR1G, HNRNPA0, RPA2, MRE11, MZT1, RPL11, ABCF1, NCOA5, TCOF1, MED8, EDC4, TUBGCP6, RXRB, TANC1, DDX46, SRP72, EEF1A1, API5, RPRD2, KIF14, CCT2, LMNB1,
NUP107, ELOC, NUP153, HSPA8, GTF2IRD1, CALM3, TAF10, CNOT3, RPL7A, U2AF2, PPP1CB, C4B, HSP90AA1, ARF4, GTF3C2, CNOT2, TUBGCP3, PABPC1, RAVER1, FLNA, RACGAP1, TUBAL3, SH3GL1, NUDT21, SYMPK,
WEE1, TUBB6, GTF2I, RRP1, TARDBP, EEF1A2, MLLT1, SF3B1, RPL8, RPL28, U2AF1, DDX3Y, CNOT10, SNRNP200, CLASP2, NKIRAS2, NUMA1, LARS1, ANLN, NPM1, RPL10, PTBP1, CCAR1, DDX23, RFC2,
RALGAPA2, CNOT12, PLOD1, SHKBP1, NONO, DIAPH3, MAGED2, SMARCA4, CNOT9, RFC4, RPL31, TOP2A, U2SURP, DCD, PRDX6, SCAF8, HSPB1, USO1, NDRG1, DDIT4, SEC16A, MTA1, SEPTIN7, VIM, IRF2BP2,
RBM10, TUBA1B, HSP90AB1, RUVBL1, MPP3, CNOT7, XPO1, UBR5, G3BP1, SMARCB1, TRIP11, RIF1, DDX17, PCMT1, YWHAE, DUSP9, C12orf57, RFC3, RPL21, SCRIB, ATG3, H2BC10, UBAP2L, RPS4Y1, RBM25,
DSP, MED31, PARP1, RFC5, RPS24, RNF169, KIF11, TUBB4B, HNRNPH2, COIL, KHDRBS1, KLF5, EIF4A2, RPS8, EPM2A, ACTB, TUBB, LIMCH1, WIZ, RPL35, RPL15, CCT6A, TPX2, DIDO1, RPL24,
ARL1, SMARCC2, RALGAPA1, MDC1, RAB1B, TUBGCP2, NUP133, TUBGCP4, TK1, WDR5, LAS1L, ELF1, HNRNPM, PUF60, SNRPB2, KIFC1, TUBGCP5, ARFGAP3, ANXA2, TUBA4A, PCBP1, RBM15, FEN1, IRF2BP1, ELAVL1,
NEDD1, PAPSS2, RPS2, DDX50, MATR3, MRGBP, SEPTIN9, DDX52, PUM1, SFPQ, RBMXL1, RIN1, UBA5, CHD4, NUP214, KPNA2, DDX5, EIF4A3, EFTUD2, CTTN, NOLC1, PRPF8, ACTL6A, CCAR2, HNRNPK,
BRD4, GTF3C1, ALYREF, GTPBP1, DMAP1, MSH6, RPS4X, NTPCR, CCT7, POLDIP3, PAXIP1, MBD3, SMC1A, HRNR, SF3B3, CHD8, DDX3X, HNRNPF, KMT5C, PCNA, PHF8, INF2, PNO1, MAD1L1, SQSTM1,
KIF20A, DDX19A, RANGAP1, CCT8, RPL27, SHROOM3, LMO7, ZNF148, HEATR5A, KIF23, TPR, RPS27A, PATL1, SNRPA1, MDM4, CDK9, RALGAPB, RBBP4, CENPM, INO80, PDXDC1, GCN1, CHTOP, ARF1, NR1D1,
PSMA5, CKAP5, SMC3, DIMT1, RPS3, HNRNPA2B1, LMNA, CLASP1, NFATC2IP, HSPA6, MTA2, MKI67, RPL6, CBX3, HSPA1B, KCTD3, RRM2, SEPTIN2, ETS2, PMS2, INTS1, RFX5, SF3B2, HNRNPA1, RPS14,
TUBG2, HCFC1, PSME3, EIF4A1, HSPA5, RPS13, RPLP0, ACTC1, DHX15, SAR1B, TUBG1, CCT4, SNRPD2, DNM2, GTF3C4, SF3B6, KDM1A, HSPD1, CHAMP1, SNRPA, SRP14, TUBA3E, TRIP13, RASGRF1, ARHGEF2,
AP2B1, SLTM, DDX39A, ABCF2, ELF4, HNRNPU, COPZ1, FUBP3, TMPO, PKP3, TAF9, KPNB1, RYR1, ARFGAP2, HSPA1L, RRP1B, NSD3, PPP1R10, KIF22, RPL10A, CCNT1, RPS27, RFC1, FIP1L1, S100A9,
EIF4G1, RUVBL2, ORC5, DHX9, LDLRAP1, PCBP2, MSH2, RPS15, LRRC40, PICALM, HDAC2, KPNA1, ARID1A, MLH1, SV2A, RPLP2, RBM39, DNM1L, MZT2B, NELFA, CEP170, SPTAN1, NIPBL, H2AC8, CRTC3,
FKBP15, ILF2, WDR82, HLTF, RBM17, SEC23B, XRCC6, RPA3, RAD50, PHF3

Set: BL586 (FEN1)
